Organism: Canis lupus familiaris
Source: Gene Ontology annotations
Aspect: biological process
Evidence codes: IEA electronic annotation; ISS sequence or structural similarity

Genes annotated directly (1):
- CLN3 (CLN3 lysosomal/endosomal transmembrane protein, battenin): involved in, IEA; ISS

GO term: regulation of phagosome maturation
Any process that modulates the frequency, rate or extent of phagosome maturation.
Identifier: GO:1905162
Parent terms: is a regulation of organelle organization
Regulates: regulates phagosome maturation
